Periodontal Cyst
Homo sapiens, Rat Genome Database disease ontology annotations

An epithelium-lined sac containing fluid; usually found at the apex of a pulp-involved tooth. The lateral type occurs less frequently along the side of the root.

Identifier: DOID:9000226
Synonyms: Dental Root Cyst; Dental Root Cysts; Dentoalveolar Cyst; Dentoalveolar Cysts; Lateral Cyst; Lateral Cysts
Parent terms: is a periodontal disease; is a Odontogenic Cysts
Child terms with annotated genes: Radicular Cyst (1)
Evidence codes: IEP expression pattern

Genes annotated directly (2):
- CCR2 (C-C motif chemokine receptor 2): IEP PMID:16101967
- CCL2 (C-C motif chemokine ligand 2): IEP PMID:16101967

Further genes annotated to more specific terms (1):
CCL7
